GO term: structural constituent of cytoskeleton
Species: Candida parapsilosis CDC317
Database: Gene Ontology annotations
Description: The action of a molecule that contributes to the structural integrity of a cytoskeletal structure.
Identifier: GO:0005200
Parent terms: is a structural molecule activity
Aspect: molecular function
Evidence codes: IEA electronic annotation

Genes annotated directly (1):
- TUB1 (alpha-tubulin): enables, IEA
